Organism: Mus musculus
Source: UniBind robust binding sites (part 2 of 3)
Method: ChIP-seq peaks with a well-placed motif match, within 1000 bases of a transcription start site; from most of the collection's experiments

Genes with a site, most supported first, continued:
Rrp7a, A4galt, Pacsin2, Ttll1, Mcat, Tspo, Parvb, Phf21b, 5031439G07Rik, Siral2, Atxn10, Gm49539, Lncppara, ENSMUSG00000086424, Zbed4, Creld2, Alg12, ENSMUSG00000093394, Selenoo, Tubgcp6, Hdac10, Mapk11, Dennd6b, Ppp6r2, Chkb,
ENSMUSG00000079242, Gm44502, C230037L18Rik, Kif21a, Abcd2, Lrrk2, Gxylt1, Yaf2, Prickle1, ENSMUSG00000116190, ENSMUSG00000116237, Pus7l, Irak4, Twf1, Arid2, ENSMUSG00000093529, Scaf11, Slc38a2, Gm38144, Slc38a4, Pced1b, Amigo2, Endou, Tmem106c, Snora2b,
Drc2, Fkbp11, Wnt1, Gm49437, ENSMUSG00000116506, Lmbr1l, Tuba1b, Gm49449, Tuba1a, Gm49450, Troap, Gm34284, Dnajc22, Spats2, Mcrs1, 1700120C14Rik, Fmnl3, Nckap5l, ENSMUSG00000096448, Racgap1, Gm17349, Cox14, ENSMUSG00000092014, Lima1, Larp4,
ENSMUSG00000100084, Atf1, Tmt1a, 1110013H19Rik, Smagp, Gm49499, Krt80, Mir1941, Krt86, Eif4b, Igfbp6, Soat2, Espl1, Gm49479, Pfdn5, Myg1, Sp7, Prr13, Pcbp2, Tarbp2, Gm4544, ENSMUSG00000098572, Cbx5, Hnrnpa1, Copz1,
Zfp174, Naa60, Gm20695, ENSMUSG00000080485, Gm15539, ENSMUSG00000083579, Crebbp, Tfap4, Hmox2, Cdip1, Ubald1, Rogdi, Nagpa, Alg1, ENSMUSG00000087168, Gm41414, Pmm2, Tmem186, Nubp1, Dexi, Clec16a, Socs1, Rmi2, Litaf, Snn,
Txndc11, Rsl1d1, 2610020C07Rik, Gspt1, Mir1945, ENSMUSG00000085732, Ercc4, Mir193b, ENSMUSG00000109857, Bfar, Pphln1-ps1, Mpv17l, Pdxdc1, ENSMUSG00000089207, Marf1, Mir484, Nde1, Gm15868, Cep20, Ube2v2, Prkdc, Mcm4, Cebpd, ENSMUSG00000077350, Gm18334,
Yars2, Dnm1l, Top3b, Gm49595, Mapk1, Ppil2, Gm6440, Ccdc116, Ydjc, Ube2l3, ENSMUSG00000096434, Rimbp3, Tmem191, Lztr1, Smpd4, Med15, ENSMUSG00000116936, Dgcr2, Gm20518, Slc25a1, Dgcr6, Ranbp1, Trmt2a, Tango2, ENSMUSG00000087556,
Gnb1l, Rtl10, Septin5, Cdc45, Ufd1, 2510002D24Rik, Gm28539, ENSMUSG00000097945, Klhl24, Yeats2, Map6d1, ENSMUSG00000116913, Cyp2ab1, ENSMUSG00000088049, Gm20615, Abcf3, Gm15760, Alg3, Eef1akmt4, Eef1ece2, Ece2, Psmd2, Eif4g1, Polr2h, Chrd,
Thpo, Ephb3, Gm16863, Map3k13, 1300002E11Rik, Gm49607, Tmem41a, Senp2, Tra2b, Fetub, ENSMUSG00000087979, Eif4a2, St6gal1, BC106179, Gm49514, Bcl6, Gm37419, Lpp, A230028O05Rik, Trp63, AU015336, Mb21d2, Gm49636, Gm26569, 9030404E10Rik,
Lrrc15, Gm49756, Gm25375, Xxylt1, Ppp1r2, ENSMUSG00000116617, Apod, Gm46560, ENSMUSG00000116793, Gm536, ENSMUSG00000083853, Pak2, Rnf168, Tfrc, Tnk2, Rubcn, Iqcg, Rpl35a, Lmln, Osbpl11, Snx4, Heg1, Gm15657, Itgb5, Umps,
Gm15829, Kalrn, Mylk, E130310I04Rik, ENSMUSG00000116840, Hacd2, Sema5b, ENSMUSG00000086324, Wdr5b, Fam162a, Mix23, Gm49653, Eaf2, Golgb1, Gm49599, Fbxo40, Rabl3, Gtf2e1, Ndufb4, Gm25140, Nr1i2, Pla1a, Timmdc1, Poglut1, ENSMUSG00000098472,
Zbtb20, Gm15712, Gm37946, Gramd1c, Usf3, Boc, Mir3081, Gtpbp8, Cd200r4, Ccdc80, Abhd10, Phldb2, Gm15638, Cd96, Dppa2, Gm49771, Dzip3, Ift57, Gm29686, Mir5118, Cep97, Pcnp, Gm22422, Trmt10c, Senp7,
Abi3bp, Tomm70a, Nit2, ENSMUSG00000097876, Tbc1d23, ENSMUSG00000097896, Cdc50c, Cmss1, Dcbld2, ENSMUSG00000086827, Cldnd1, Gm26019, Riox2, Crybg3, Arl6, 4930547E14Rik, Nsun3, Arl13b, Pros1, Lipi, Hspa13, Nrip1, Mir99ahg, Gm11146, ENSMUSG00000102267,
E330011O21Rik, Cxadr, D16Ertd472e, Jam2, ENSMUSG00000088249, Gabpa, Atp5pf, Gm49226, ENSMUSG00000098604, Adamts5, Gm49570, Gm32624, Hemk2, Gm25896, Usp16, Map3k7cl, ENSMUSG00000055972, Gm49708, Gm49709, Urb1, Eva1c, Cfap298, ENSMUSG00000116607, Synj1, Ifnar2,
Il10rb, Mir6367, Ifngr2, Tmem50b, Son, Gart, Itsn1, Cryzl1, Atp5po, ENSMUSG00000087190, Mrps6, Slc5a3, Gm49711, Smim11, Rcan1, ENSMUSG00000051297, Runx1, Gm49723, Mir802, Cbr3, ENSMUSG00000097768, ENSMUSG00000116927, Hlcs, Gm23692, Dyrk1a,
Ets2, 1600002D24Rik, Brwd1, ENSMUSG00000117289, Hmgn1, Get1, Lca5l, Mx2, A630089N07Rik, ENSMUSG00000023795, Gm21926, Gm49797, Gm49221, Tiam2, Gm7043, Cldn20, 1700102H20Rik, Snx9, ENSMUSG00000076038, ENSMUSG00000077789, Ezr, ENSMUSG00000023809, Fndc1, Rsph3a, Gm1604a,
Mpc1, Sft2d1, 4930506C21Rik, Gm49987, T2, Pde10a, Agpat4, Gm49962, Map3k4, 4732491K20Rik, Airn, Igf2r, Mas1, Mrgprh, Acat3, Acat2, Wtap, Sod2, Gm24867, ENSMUSG00000085705, Afdn, Thbs2, Fam120b, Pdcd2, Prdm9,
Chd1, Rgmb, Zfp960, Gm5165, Gm6712, Riok2, Gm53028, Lix1, ENSMUSG00000097379, Ppp2r1a, Gm49761, Zfp54, Zfp51, Gm49691, Gm50433, Zfp52, Zfp983, ENSMUSG00000117070, Zfp760, Zfp229, ENSMUSG00000049202, Zfp995, Zfp947, Gm7072, Zfp946,
Zfp40, Tnfrsf12a, Gm53023, 9530082P21Rik, Flywch1, Gm16275, Srrm2, Elob, Prss32, ENSMUSG00000117488, ENSMUSG00000098964, Pdpk1, Amdhd2, Atp6v0c, Tbc1d24, Tedc2, Rnps1, D330041H03Rik, Eci1, Pgp, Mlst8, Traf7, Snord60, Rab26os, Pkd1,
Tsc2, Nthl1, Zfp598, Ndufb10, Msrb1, Nme3, Jpt2, Ift140, Cramp1, Telo2, Clcn7, Uqcc4, Unkl, Tsr3, Gnptg, Ube2i, Lmf1, 4930541O19Rik, Gm50312, Gm5836, Chtf18, Rpusd1, Wdr24, Stub1, Mcrip2,
Mettl26, Rab40c, Capn15, 1700022N22Rik, ENSMUSG00000049124, Mrpl28, Axin1, Fam234a, Gm16580, Ergic1, Dusp1, Atp6v0e, Kifc5b, Cuta, Ggnbp1, Bak1, Gm50295, Itpr3, Uqcc2, Gm50328, Hmga1, Gm49774, Nudt3, Rps10, Snrpc,
Bltp3a, Taf11, Gm49801, ENSMUSG00000002250, Rpl10a, Gm49889, Fkbp5, Gm49861, ENSMUSG00000095947, Srpk1, Kctd20, ENSMUSG00000117080, Stk38, ENSMUSG00000117007, Trp53cor1, Cdkn1a, Rab44, Ppil1, Gm50068, BC004004, Mtch1, ENSMUSG00000117575, Gm36199, Pim1, Gm26885,
Tbc1d22b, Tmem217, Tmem217b, Gm28052, Rnf8, ENSMUSG00000098374, ENSMUSG00000117376, Ccdc167, ENSMUSG00000117434, Mdga1, Gm50017, Tuba-rs1, Gm50250, Glo1, Ndufv3, Pknox1, ENSMUSG00000093323, Gm50455, Gm50107, Gm50225, Cyp4f17, Cyp4f16, Zfp871, ENSMUSG00000091968, Cyp4f41-ps,
Zfp472, Zfp952, Zfp763, Zfp563, Or10h28, Zfp81, Zfp101, Adamts10, Zfp414, Hnrnpm, Rab11b, ENSMUSG00000090952, Cd320, Zbtb22, H2-K1, Rxrb, Col11a2, ENSMUSG00000092383, Brd2, Gm50336, Gm20493, H2-DMb1, Psmb8, Tap2, Gm20496,
H2-Ob, H2-Eb1, ENSMUSG00000092415, Pbx2, Rnf5, Ppt2, Gm20460, Fkbpl, Gm20461, Atf6b, Cyp21a2-ps, Dxo, Whr1, Nelfe, Skic2, Ehmt2, Neu1, 1110038B12Rik, Gm25744, Hspa1b, ENSMUSG00000073415, Abhd16a, Prrc2a, Gm17705, Lta,
Atp6v1g2, Nfkbil1, H2-D1, Gm52987, Vars2, Gtf2h4, Ddr1, ENSMUSG00000093921, Gm20442, 4833427F10Rik, Flot1, Nrm, Ppp1r18, Dhx16, Mrps18b, Ppp1r10, Abcf1, ENSMUSG00000092368, H2-T23, H2-T22, Gm6034, H2-T10, ENSMUSG00000092277, Gm20391, Polr1has,
Polr1h, ENSMUSG00000099318, Gabbr1, ENSMUSG00000092556, Or12d13, ENSMUSG00000118642, 9130008F23Rik, Adgrf4, Cd2ap, Adgrf5, Slc25a27, Cyp39a1, Rcan2, Runx2, ENSMUSG00000096425, Cdc5l, B230354K17Rik, Nfkbie, Gm17080, F630040K05Rik, Vegfa, Mrps18a, Gtpbp2, Lrrc73, Dnph1,
Cul9, Srf, Ppp2r5d, Pex6, Pex39, Rpl7l1, Ubr2, Mrps10, Taf8, Ccnd3, Gm20517, Bysl, Med20, Gm25201, n-R5s28, Foxp4, Nfya, Oard1, Gm49893, Apobec2, Mocs1, Gm20540, Daam2, Kif6, ENSMUSG00000117009,
Rab5a, Kat2b, Zfp119a, Zfp959, Zfp119b, Yju2, Gm16712, Mpnd, Hdgfl2, Sema6b, Mydgf, Dpp9, Mir7b, A230051N06Rik, Fem1a, Ticam1, Plin3, Uhrf1, Safb2, Safb, Micos13, Ndufa11, Vmac, Dus3l, Clpp,
Alkbh7, Gtf2f1, ENSMUSG00000109739, Khsrp, Slc25a23, Gpr108, Nudt12, Gm49856, Fbxl17, Pja2, Gm17133, 4930583I09Rik, Tmem232, Vapa, Ppp4r1, Ralbp1, Gm49871, ENSMUSG00000117335, Twsg1, Ndufv2, Washc1, Gm49932, Mtcl1, Rab12, Gm47471,
Gm36201, Gm17097, Arhgap28, Zbtb14, ENSMUSG00000097282, ENSMUSG00000097154, Gm16519, Gm41611, Myl12b, Myl12a, Lpin2, Emilin2, 4930471L23Rik, Gm38220, Gm18738, Ndc80, Mettl4-ps1, Wdr43, ENSMUSG00000117637, Clip4, Ypel5, Lbh, ENSMUSG00000117096, E330032C10Rik, Yipf4,
Gm31645, Birc6, Gm26749, Ttc27, Gm6276, Rasgrp3, Crim1, ENSMUSG00000117648, Gm50034, Fez2, Vit, Heatr5b, Gpatch11, Cebpzos, Prkd3, Gm49869, Gm17315, Gm37555, Gm49985, Atl2, Galm, Dhx57, Morn2, Arhgef33, Sos1,
Map4k3, ENSMUSG00000054957, Gm29052, ENSMUSG00000117509, Pkdcc, ENSMUSG00000117393, Zfp36l2, Dync2li1, Gm49969, Ppm1b, 1110020A21Rik, Prepl, Camkmt, Six2, Pigf, Cript, Ttc7, 4833418N02Rik, Stpg4, Calm2, Gm30794, ENSMUSG00000117486, ENSMUSG00000117414, Fbxo11, ENSMUSG00000117369,
Ston1, Gm15404, Mettl4, 2700099C18Rik, Gm1976, Crem, Cul2, Mtpap, Svil, Gm50064, Gm50065, ENSMUSG00000063087, Arhgap12, Kif5b, ENSMUSG00000117519, Epc1, Rab18, Wac, ENSMUSG00000117505, Gm35232, ENSMUSG00000092097, Gm7523, Fzd8, Colec12, Gm50080,
Gm50079, Greb1l, Gm25116, Rbbp8, Gm50069, Riok3, Rmc1, Npc1, ENSMUSG00000099663, Gm29199, Ttc39c, Cabyr, Osbpl1a, Impact, ENSMUSG00000117536, Zfp521, Gm29992, 4933424G05Rik, Kctd1, ENSMUSG00000117613, Cdh2, B4galt6, Rnf125, Mapre2, ENSMUSG00000086287,
Zfp397, Zfp35, Zfp24, Ino80c, Galnt1, Mir187, Rprd1a, ENSMUSG00000095437, Slc39a6, Elp2, Fhod3, ENSMUSG00000054745, Pik3c3, ENSMUSG00000117502, Gm25396, Ammecr1l, Polr2d, Gm26533, Wdr33, ENSMUSG00000091561, Iws1, Map3k2, Ercc3, Bin1, ENSMUSG00000097413,
Gypc, Wdr36, Nrep, Gm10549, Epb41l4a, Apc, Srp19, Reep5, Pkd2l2, Fam13b, Nme5, Brd8, Kif20a, Cdc23, Fam53c, Kdm3b, Hspa9, Ctnna1, Matr3, Dnajc18, ENSMUSG00000100320, Gm41693, ENSMUSG00000118358, Gm50199, Ankhd1,
Sra1, Cd14, Ndufa2, Ik, Zmat2, ENSMUSG00000065145, Pcdha9, Gm10544, Pcdhb4, Pcdhb5, Pcdhb9, Pcdhb15, Pcdhb17, Pcdhb19, Pcdhga3, ENSMUSG00000103081, Pcdhgc3, Diaph1, Hdac3, Rell2, Fchsd1, Gnpda1, Ndfip1, ENSMUSG00000099111, ENSMUSG00000099157,
Spry4, ENSMUSG00000118257, ENSMUSG00000083766, Gm15336, Nr3c1, Gm50397, Gm41708, Gm50396, Yipf5, Prelid2, Lars1, Tcerg1, Mcc, A930012L18Rik, Gm43425, Gm50263, Trim36, ENSMUSG00000103616, Fem1c, Tmed7, Eif1a, Cdo1, Gm49973, Commd10, ENSMUSG00000117588,
9130209A04Rik, Dtwd2, Gm16283, Dmxl1, Tnfaip8, ENSMUSG00000086600, Gm41724, Cep120, Csnk1g3, Gm8594, Gm50361, 9330117O12Rik, Gm33732, Gm50366, ENSMUSG00000118141, Gramd2b, Phax, Aldh7a1, Marchf3, C330018D20Rik, Ctxn3, Ccdc192, 1700066O22Rik, ENSMUSG00000086607, Gm19519,
Slc12a2, Isoc1, Rbm22, Rps14, Tcof1, Camk2a, Hmgxb3, ENSMUSG00000093026, Mir378a, Csnk1a1, Bvht, ENSMUSG00000097324, Pcyox1l, Gm26972, Txnl1, Wdr7, Nars1, Gm50352, Gm50354, Gm50353, Nedd4l, Gm50115, Sec11c, Lman1, Gm24679,
Mppe1, Afg3l2, Seh1l, Gm26910, Tcf4, ENSMUSG00000064706, Rab27b, 4930503L19Rik, Stard6, Poli, Mbd2, Smad4, Elac1, Ska1, ENSMUSG00000076229, ENSMUSG00000117754, Dym, ENSMUSG00000094153, Smad7, Gm20544, Ctif, Zbtb7c, Ier3ip1, ENSMUSG00000117732, Hdhd2,
Katnal2, Pias2, Haus1, F830208F22Rik, Adnp2, ENSMUSG00000118244, Rbfa, Slc66a2, Gm41790, Nfatc1, ENSMUSG00000117842, 4930445N18Rik, Gm30889, 4930592I03Rik, Tshz1, Zfp407, ENSMUSG00000118152, Cyb5a, Timm21, Fbxo15, Socs6, Rttn, Mir6359, Tmx3, Gm45871,
1700030N03Rik, Mrpl21, Ighmbp2, Gm48683, Ppp6r3, Gm50374, Kmt5b, Tcirg1, Ndufs8, Cdk2ap2, Pitpnm1, Aip, Tbc1d10c, Ppp1ca, Gm50251, Gm50230, Rad9a, Gm30082, Clcf1, ENSMUSG00000117873, ENSMUSG00000117718, Syt12, Pcx, Rbm4b, Rbm4,
Bbs1, Gm54420, Sart1, ENSMUSG00000117959, Efemp2, Snx32, Ap5b1, Kcnk7, Gm16538, Malat1, Gm37376, ENSMUSG00000043488, Neat1, ENSMUSG00000098974, ENSMUSG00000098986, Tigd3, Capn1, ENSMUSG00000094281, Tm7sf2, Cdca5, Zfpl1, Arl2, Ehd1, Gm14963, Esrra,
Catsperz, Fkbp2, Dnajc4, Stip1, Gm54798, Otub1, Spindoc, Gm18842, Zfta, Mir6991, Rtn3, Atl3, Plaat3, ENSMUSG00000117937, Slc3a2, Gm25855, Gm25894, ENSMUSG00000108414, Snord22, Stx5a, Tex54, Nxf1, Tmem223, Tmem179b, Polr2g,
Zbtb3, Hnrnpul2, Ttc9c, Ubxn1, Ints5, B3gat3, Mta2, ENSMUSG00000114220, Tut1, Eef1g, ENSMUSG00000077055, Gm50321, Incenp, ENSMUSG00000118100, Gm36913, Fth1, ENSMUSG00000064032, Fen1, Tmem258, Sdhaf2, Cpsf7, Tmem216, Tmem138, Cyb561a3, Pepf,
Tmem109, ENSMUSG00000088598, Stx3, Or10v9, Patl1, Osbp, Gm44859, Or5a21, Or5a3, ENSMUSG00000086213, Zfp91, Lpxn, Gm44505, Or9i14, Psat1, Gna14, Gm50276, Gm50277, Gcnt1, Rfk, C730002L08Rik, 1110059E24Rik, Abhd17b, Gm50130, Klf9,
Mir1192, Ptar1, Gm50308, Tjp2, Fxn, Gm16216, Pabir1, Zng1, Dock8, Smarca2, Vldlr, D930032P07Rik, Cdc37l1, Mir101b, Jak2, Insl6, Cd274, A930007I19Rik, Ermp1, Brd10, Gm50373, Il33, Cstf2t, Asah2, Minpp1,
Gm54639, Papss2, Lipn, Stambpl1, Acta2, Gm50239, Lipa, Ifit2, Ifit3, Ifit3b, Gm50173, Pank1, Kif20b, A830019P07Rik, Rpp30, Ankrd1, Gm32081, ENSMUSG00000117990, Pcgf5, ENSMUSG00000114235, Hectd2, Btaf1, A330032B11Rik, Cpeb3, ENSMUSG00000089397,
Myof, Cep55, ENSMUSG00000069554, Sorbs1, Tctn3, Entpd1, Zfp518a, Mir8092, Tm9sf3, Arhgap19, Frat1, Frat2, Rrp12, Zdhhc16, Exosc1, Mms19, Ubtd1, Ankrd2, Pi4k2a, Avpi1, Mir3085, Pyroxd2, Got1, Cutc, Cox15,
Dnmbp, Erlin1, Chuk, Gm50323, Scd1, Gm50337, Ndufb8, Hif1an, Sfxn3, Kazald1, Btrc, ENSMUSG00000114673, Poll, Dpcd, Fbxw4, Npm3, Gm15491, Oga, Ldb1, Gbf1, Cuedc2, Mir146b, Arl3, Sfxn2, Borcs7,
As3mt, Nt5c2, Taf5, Sh3pxd2a, Gm19557, Stn1, Slk, Gm50281, Gsto1, AA387883, Xpnpep1, Add3, Mxi1, ENSMUSG00000097636, 4833407H14Rik, Dusp5, Gm50394, Smc3, Gm50402, Gm16298, Pdcd4, Shoc2, Bbip1, Habp2, Nrap,
Gm32441, Ccdc186, Ablim1, 4930449E18Rik, Fhip2a, B230217O12Rik, Trub1, Gm50285, ENSMUSG00000087002, Mir3086, Gm50440, Emx2, ENSMUSG00000043623, Fam204a, Sfxn4, Zfp950, Gm6020, Nmt2, Rpp38, Cdnf, Msantd7, Hspa14, Fam107b, ENSMUSG00000087355, Prpf18,
Sephs1, Phyh, Mcm10, Nudt5, Cdc123, Dhtkd1, Upf2, Proser2, A230108P19Rik, ENSMUSG00000087485, Celf2, Atp5f1c, Kin, Il15ra, Pter, ENSMUSG00000099246, Cubn, Hacd1, Stam, Stamos, ENSMUSG00000070271, Arl5b, Nsun6, Plxdc2, Mllt10,
ENSMUSG00000092814, ENSMUSG00000081619, Dnajc1, Commd3, 4930447M23Rik, Etl4, Arhgap21, Gm13375, Enkur, Thnsl1, Gm13327, Gm13357, Abi1, Yme1l1, Mastl, Spopl, Gm13415, Tubb4b, Tprn, Dpp7, Npdc1, Abca2, C8g, Fbxw5, Traf2,
Edf1, Phpt1, Ajm1, Camsap1, Ubac1, Nacc2, Tmem250, Qsox2, Gpsm1, Snapc4, Sec16a, 0610009E02Rik, Snhg7os, Surf6, Med22, Rpl7a, Gm23969, Slc2a6, Brd3, Wdr5, Gm25541, Gm13421, ENSMUSG00000085766, Ralgds, Gtf3c5,
Tsc1, Mir3088, Ttf1, Rapgef1, Coq4, Trub2, Urm1, Cercam, ENSMUSG00000039798, Gle1, Sptan1, Set, Spout1, Lrrc8a, ENSMUSG00000100747, Sh3glb2, Miga2, Dolpp1, Crat, Ptpa, Ier5l, Cstad, ENSMUSG00000075416, Mir3089, Ntmt1,
Tor1b, Tor1a, Usp20, Ncs1, Ass1, ENSMUSG00000085224, Exosc2, Abl1, Gm13427, LOC139307843, Plpp7, Pomt1, ENSMUSG00000086216, Swi5, Ptges2, Slc25a25, Gm37169, Pip5kl1, ENSMUSG00000075405, St6galnac4, St6galnac6, Ak1, Sh2d3c, Tor2a, ENSMUSG00000085397,
Slc2a8, ENSMUSG00000085087, Gm13537, ENSMUSG00000085463, Gapvd1, Fbxw2, Traf1, Cntrl, Glt6d2, Gm43761, Dab2ip, Ttll11, Mrrf, Rbm18, ENSMUSG00000081496, ENSMUSG00000085141, Ptgs1, Pdcl, Rc3h2, ENSMUSG00000108210, ENSMUSG00000095278, Nr6a1, Scai, Qtman, Zeb2,
Zeb2os, ENSMUSG00000098367, ENSMUSG00000099117, Gm13467, Gm13470, Gm13481, ENSMUSG00000085357, Mmadhc, Gm13483, Rnd3, Gm28639, 1700057H21Rik, Gm13491, Gm13490, Nmi, Tnfaip6, Rif1, Arl5a, A430018G15Rik, Stam2, Arl6ip6, Prpf40a, Gm22298, Gm14035, Nr4a2,
Acvr1, Upp2, Tanc1, Wdsub1, Gm13572, Baz2b, ENSMUSG00000086603, Marchf7, Cd302, Ly75, Pla2r1, Itgb6, Tank, ENSMUSG00000087794, Fap, Ifih1, Scn2a, Gm13616, Ttc21b, Scn1a, ENSMUSG00000085386, Stk39, ENSMUSG00000109667, Nostrin, Spc25,
Dhrs9, Phospho2, Cfap210, Klhl23, Ubr3, Gorasp2, Gm26558, Dcaf17, Mettl8, Slc25a12, Hat1, Metap1d, Dlx1as, Gm13746, Map3k20, Cdca7, Sp3os, Gm13664, Wipf1, Chrna1os, Atf2, Atp5mc3, Mtx2, Ift70b, Ift70a1,
Ccdc141, Sestd1, Zfp385b, Cwc22, Ube2e3, Dnajc10, Dusp19, Zc3h15, Itgav, Gm13684, Zswim2, Btbd18, Med19, Tmx2, Gm28635, Zdhhc5, Clp1, ENSMUSG00000097187, Ube2l6, Timm10, Or5m3b, Ptprj, Fnbp4, ENSMUSG00000080873, Mtch2,
Kbtbd4, Ndufs3, ENSMUSG00000091037, Gm13778, Ddb2, Arfgap2, Lrp4, Ckap5, Arhgap1, Zfp408, Harbi1, Atg13, Ambra1, Creb3l1, Phf21a, Pex16, Prdm11, Gm13889, Alkbh3os1, Ttc17, 2810002D19Rik, Api5, Iftap, Traf6, Gm13905,
Fjx1, Cd44, Gm13869, Cat, Abtb2, Nat10, Fbxo3, 4931422A03Rik, A930018P22Rik, Cstf3, Tcp11l1, Qser1, Prrg4, Rcn1, Dnajc24, ENSMUSG00000074981, Gm13914, Mettl15, Bdnf, Lin7c, Lgr4, Lpcat4, Slc12a6, ENSMUSG00000096764, Emc4,
Emc7, Gm22676, Fmn1, ENSMUSG00000085448, Arhgap11a, Zfp770, ENSMUSG00000085222, Gm13973, Cdin1, Gm13977, G630016G05Rik, ENSMUSG00000086328, D330050G23Rik, Gm25514, ENSMUSG00000099470, Gm13985, Thbs1, Gm13986, Eif2ak4, Srp14, Bmf, ENSMUSG00000080747, Ccdc9b, Chst14, Ccdc32,
Knl1, Gchfr, Gm14137, Vps18, Chac1, Exd1, Chp1, Nusap1, Oip5, Rtf1, Mga, Mapkbp1, Ehd4, Capn3, Zfp106, Snap23, ENSMUSG00000065083, Ubr1, Ccndbp1, Map1a, Pdia3, Catsper2, Mfap1b, ENSMUSG00000081967, Wdr76,
Mfap1a, Frmd5, Eif3j1, ENSMUSG00000104603, Trim69, Sord, Shf, ENSMUSG00000087017, Sqor, ENSMUSG00000087056, ENSMUSG00000086416, Fbn1, ENSMUSG00000053615, Shc4, Secisbp2l, Galk2, Fgf7, Atp8b4, ENSMUSG00000088200, Usp50, Trpm7, Sppl2a, Blvra, Snrnp200, 1810024B03Rik,
Ciao1, Tmem127, Stard7, ENSMUSG00000103957, Bub1, ENSMUSG00000080789, Anapc1, Gm14011, Tmem87b, Zc3h6, Gm10762, Ttl, ENSMUSG00000087151, Polr1b, Chchd5, Slc20a1, Gm56350, A730036I17Rik, Ckap2l, Gm14023, Snrpb, Nop56, Idh3b, Ptpra, Ubox5,
Fastkd5, Lzts3, Dnaaf9, Cenpb, Cdc25b, Ap5s1, Pank2, ENSMUSG00000082044, ENSMUSG00000086831, Prnp, Prn, Rassf2, Gm14052, Slc23a2, Gm14051, Cds2, Gpcpd1, Mcm8, Trmt6, Crls1, Gm14104, ENSMUSG00000086650, Tmx4, Mkks, Slx4ip,
Gm56450, Gm14062, Btbd3, Tasp1, Flrt3, ENSMUSG00000074763, Kif16bos, Gm5535, Kat14, Pet117, Sec23b, Dtd1, Slc24a3, ENSMUSG00000001768, ENSMUSG00000092758, Naa20, Crnkl1, Cfap61, Ralgapa2, Xrn2, Nxt1, Napb, Cstdc2, Cst3, Gm38221,
Zfp120, Zfp1004, Zfp937, Zfp1005, Zfp1001, 3300002I08Rik, Zfp442, Zfp345, Apmap, Pygb, Gins1, Fkbp1a, ENSMUSG00000087433, Angpt4, Fam110a, Tbc1d20, Trib3, H13, Mcts2, Tpx2, Foxs1, Ttll9, Tm9sf4, Pofut1, Plagl2,
Kif3b, Commd7, Mapre1, 1700003F12Rik, E2f1, Pxmp4, Chmp4b, Gm14215, Raly, Ahcy, ENSMUSG00000109877, Dynlrb1, Trp53inp2, Acss2, Gss, ENSMUSG00000085010, Procr, Eif6, Gm16098, Uqcc1, Gdf5, Cep250, 6430550D23Rik, Spag4, Nfs1,
Romo1, Rbm39, Cnbd2, Scand1, Norad, Gm14173, ENSMUSG00000076230, Dlgap4, Gm14231, ENSMUSG00000080880, Samhd1, Manbal, Blcap, Tti1, Rprd1b, Snhg17, Gm25129, Gm14201, Ralgapb, Top1, Plcg1, Zhx3, Lpin3, Chd6, Gm45447,
Srsf6, Ift52, Mybl2, Oser1, ENSMUSG00000099632, Serinc3, 0610039K10Rik, Pkig, Tomm34, Gm11455, Slpi, Dbndd2, Pigt, Ube2c, ENSMUSG00000086453, Tnnc2, Snx21, Acot8, Zswim3, Zswim1, Ctsa, Neurl2, Elmo2, Zfp334, Trp53rka,
Gm28163, Zmynd8, Gm11461, Sulf2, ENSMUSG00000085129, Arfgef2, Cse1l, Gm17096, Ddx27, Slc9a8, Gm11475, Ube2v1, A530013C23Rik, Gm14321, Ripor3, Gm14236, Adnp, Pfdn4, Gm16796, Aurka, Cstf1, Rtf2, LOC118568483, Rae1, Rbm38,
Zbp1, Stx16, Npepl1, Gnas, Gm20721, Nelfcd, Prelid3b, Gm14305, Gm14418, Gm14403, Gm14325, Zfp971, Lsm14b, Mtg2, Cables2, Dido1, Slc17a9, Col20a1, Ppdpf, Gmeb2, Rtel1, Tcea2, Pcmtd2, Polr3k, Gm17308,
Zfhx4, Pex2, Gm23592, Zc2hc1a, Il7, Zbtb10, C030034L19Rik, Fabp5, Impa1, Snx16, Lrrcc1, A930001A20Rik, Gm25863, Armc1, Mtfr1, Cp, Hps3, Hltf, Gyg1, Tbl1xr1, Mir3092, Fndc3b, Gm26040, Pld1, Rpl22l1,
ENSMUSG00000103827, Gm33051, Mannr, ENSMUSG00000065361, ENSMUSG00000102505, Mynn, Prkci, Skil, Pik3ca, Mfn1, Gnb4, Actl6a, Ccdc39, ENSMUSG00000106584, Atp11b, Dcun1d1, ENSMUSG00000085655, Mccc1, Mccc1os, Anxa5, 1810062G17Rik, Mir7009, Fgf2, Gm12564, Spry1,
Gm42922, Gm42752, 1700017G19Rik, Intu, Hspa4l, Plk4, Larp1b, ENSMUSG00000105258, D3Ertd751e, Sclt1, Gm37846, Gm31415, Gm37826, Slc7a11, Noct, 4930577N17Rik, Gm5103, Mgarp, Naa15, Setd7, ENSMUSG00000104166, Maml3, ENSMUSG00000104161, Gm30074, ENSMUSG00000102510,
Foxo1, Gm20402, Gm43804, Nhlrc3, Proser1, Gm5641, Smad9, Spart, Dclk1, Gm43376, Tm4sf1, ENSMUSG00000083538, Gm26671, Rnf13, Pfn2, ENSMUSG00000088570, 1700007F19Rik, ENSMUSG00000104586, Gm43730, Selenot, Igsf10, Aadacl2, Mbnl1, B430305J03Rik, Gm9701,
Slc33a1, ENSMUSG00000103513, Tiparp, 4931440P22Rik, Lekr1, ENSMUSG00000103620, Gm37305, Ccnl1, ENSMUSG00000102914, Gm26442, Shox2, Rsrc1, Gfm1, Schip1, Ift80, Smc4, Trim59, Gm37558, Kpna4, Ppm1l, Nmd3, Gm37256, Rapgef2, Gm24150, Fnip2,
Etfdh, Tmem144, Gask1b, Gm42476, Gm16000, ENSMUSG00000056023, Ctso, Asic5, Map9, Plrg1, Gm26771, Tmem131l, Mnd1, ENSMUSG00000074513, Fbxw7, Gm42812, Fhip1a, Glt28d2, Gm37240, ENSMUSG00000106508, Sh3d19, Snord73a, Snord73b, Gm23025, Cd1d1,
Gm37575, Gm37855, Kirrel1, Arhgef11, ENSMUSG00000093230, Prcc, Mrpl24, Nes, Naxe, 1700113A16Rik, Gm3764, Glmp, Bglap3, Bglap2, Bglap, Pmf1, Mir7011, Lmna, Mex3a, Ubqln4, Lamtor2, Arhgef2, Khdc4, Gm43714, ENSMUSG00000104333,
Msto1, Fdps, ENSMUSG00000105654, Scamp3, Thbs3, Mir92b, Dpm3, Adam15, Flad1, Cks1b, Shc1, Pmvk, Adar, Il6ra, Gm42809, Hax1, Gm19710, Ltap1, Ubap2l, Gm53012, Tpm3, Rab13, Creb3l4, Slc39a1, Gatad2b,
ENSMUSG00000105350, Slc27a3, Ints3, Npr1, Snapin, S100a3, S100a4, ENSMUSG00000105819, S100a10, Them4, Tdrkh, ENSMUSG00000097515, Gm42463, Mrpl9, Oaz3, Riiad1, Snx27, Pogz, Selenbp1, Rfx5, Pi4kb, Zfp687, ENSMUSG00000085956, Psmd4, Vps72,
Tnfaip8l2, Sema6c, Gabpb2, Gm16740, Cdc42se1, Mllt11, Prune1, Mindy1, Cers2, ENSMUSG00000093424, Setdb1, Arnt, Golph3l, Gm42671, Ensa, Adamtsl4, Mir7014, Rprd2, Prpf3, Gm26594, Ciart, Aph1a, Anp32e, Vps45, Otud7b,
Bola1, H2ac21, Gm15444, ENSMUSG00000106431, H3c15, H2ac19, ENSMUSG00000106587, H4c14, Gm38227, H3c13, Gm42743, Gm20628, H2bc18, ENSMUSG00000094812, ENSMUSG00000087610, Polr3gl, Lix1l, Rbm8a, 6330549D23Rik, Itga10, Ankrd35, Pias3, Gphr, Gja5, Acp6,
Bcl9, Prkab2, Pde4dip, Sec22b, Gm15999, Gm5544, Hmgcs2, Phgdh, Wars2, Tbx15, Tent5c, ENSMUSG00000053957, Trim45, Gm12488, Ttf2, Igsf3, Gm42941, Vangl1, ENSMUSG00000089916, Gm43241, A230001M10Rik, Gm42679, Sike1, Nras, Bcas2,
Gm25009, Gm25199, Olfml3, Gm10964, ENSMUSG00000085754, Ptpn22, ENSMUSG00000084760, Rsbn1, Phtf1, Phtf1os, Gm43260, Magi3, ENSMUSG00000104973, Slc16a1, Cttnbp2nl, Ddx20, Gm43848, Wdr77, Atp5pb, Gm42890, Gm43070, Lrif1, Gm35507, Slc16a4, Strip1,
ENSMUSG00000078604, Ahcyl1, ENSMUSG00000106426, Gstm7, Gstm2, Psma5, ENSMUSG00000085102, Sars1, Cfap276, Elapor1, Tmem167b, Taf13, Wdr47, Clcc1, Gpsm2, Aknad1, Stxbp3, Eeig2, Slc25a24, Gm19391, Rnpc3, Dph5, A930005H10Rik, Mir669n, Vcam1,
Rtca, Dbt, Trmt13, Agl, ENSMUSG00000093054, Snx7, Ptbp2, Alg14, ENSMUSG00000106455, Gm42928, Gm42929, F3, Gm43823, Abca4, Gclm, ENSMUSG00000057359, Mir760, ENSMUSG00000105057, Gm42836, Arln, 4933405D12Rik, Usp53, Gm43285, Synpo2, Snora24,
ENSMUSG00000104960, Gm17225, Gm43011, ENSMUSG00000086679, Ank2, Gm43354, Fam241a, ENSMUSG00000106437, Egf, Rrh, Sec24b, Gm42663, Ostc, Gm43522, Gm36520, ENSMUSG00000106268, Papss1, Gm22322, ENSMUSG00000106230, Tet2, Gm42567, ENSMUSG00000097031, Cenpe, Bdh2, Cisd2,
Ube2d3, 4930539J05Rik, Nfkb1, Gm567, H2az1, ENSMUSG00000105676, Lamtor3, Gm43689, 1110002E22Rik, Adh7, Adh4, Gm43724, Eif4e, Mir1956, Tspan5, Pdlim5, Gbp7, Gbp3, Gbp2, Gtf2b, Pkn2, Gm43646, Gm43445, Gm43447, ENSMUSG00000064960,
Sh3glb1, Clca3a1, ENSMUSG00000106361, ENSMUSG00000105619, Znhit6, Bcl10, Spata1, Gng5, Gm16325, ENSMUSG00000048652, ENSMUSG00000103099, Adgrl2, Gm43573, Gm42949, Ifi44l, Ptgfr, Gm43618, Gm31739, Dnajb4, Fubp1, Zzz3, Msh4, Acadm, Cryz, Tyw3,
Lrrc7, Tmem68, Tgs1, Lyn, Gm26436, Bpnt2, Gm24337, Sdcbp, Rab2a, ENSMUSG00000086233, Asph, ENSMUSG00000085558, Gdf6, Cfap418, ENSMUSG00000106355, Rps11-ps3, Plekhf2, Gm11827, Mir684-2, Ccne2, Ints8, Pdp1, 1700123M08Rik, ENSMUSG00000085027, Tmem67,
Rbm12b2, Triqk, Runx1t1, Gm11823, Slc26a7, Otud6b, Pip4p2, Tmem64, Osgin2, Ripk2, Gm37355, Mmp16, Cpne3, Wwp1, Ggh, Ccnc, Tstd3, Pnisr, Coq3, Faxc, Fbxl4, ENSMUSG00000089323, Manea, Bach2os, Casp8ap2,
Mdn1, ENSMUSG00000081592, Rragd, Pnrc1, Akirin2, C9orf72, ENSMUSG00000084828, Rigi, 4933428C19Rik, Aptx, ENSMUSG00000082008, Dnaja1, Bag1, Chmp5, Ubap2, Ubap1, Myorg, Dctn3, Galt, Il11ra1, Ccl19-ps5, Dnajb5, Vcp, Pigo, Atosb,
ENSMUSG00000096974, Ccdc107, Rmrp, Tln1, Creb3, Gba2, Rgp1, Hint2, Or13c7b, ENSMUSG00000099252, Ccin, Clta, Gne, Rnf38, Zcchc7, Zbtb5, 1700055D18Rik, Fbxo10, Slc25a51, ENSMUSG00000088892, Shb, Gm22055, Gm12411, Ncbp1, Tstd2,
Nans, Col15a1, Tgfbr1, Alg2, Sec61b, ENSMUSG00000098518, Stx17, Erp44, Invs, Msantd3, Baat, Zfp189, Mrpl50, Rnf20, Smc2, Smc2os, Abca1, Slc44a1, Fktn, Gm12477, Zfp462, ENSMUSG00000081504, ENSMUSG00000084144, ENSMUSG00000082613, Gm12530,
Pakap, ENSMUSG00000073846, ENSMUSG00000089286, Txn1, Svep1, Musk, Ugcg, Gm12529, Ptbp3, ENSMUSG00000046145, Hsdl2, Inip, Snx30, ENSMUSG00000073843, Zfp37, ENSMUSG00000096713, Slc31a2, Prpf4, Cdc26, Wdr31, Alad, Rgs3, Zfp618, Orm1, Tmem268,
Tnc, Tlr4, Cdk5rap2, ENSMUSG00000088367, Megf9, Gm11228, Dmac1, Mpdz, Gm5860, Gm11264, Nfib, Gm11266, Gm11268, Zdhhc21, Snapc3, Gm27046, Bnc2, ENSMUSG00000086413, Rraga, Haus6, Plin2, Rps6, Mllt3, Focad, Klhl9,
Gm26566, ENSMUSG00000073809, Gm13286, ENSMUSG00000086074, ENSMUSG00000094498, Gm13283, Gm13284, Gm13277, Wincr1, Caap1, Plaa, Ift74, Jun, ENSMUSG00000084624, Junos, Gm12708, Fggy, Cyp2j15-ps, Cyp2j9, ENSMUSG00000085710, Nfia, 0610025J13Rik, Usp1, Gm12681, Atg4c,
Cachd1, Jak1, 0610043K17Rik, Leprot, Pde4b, Dynlt5, Slc35d1, Oma1, Plpp3, Gm12744, Pars2, Acot11, Gm12746, Cyb5rl, Mrpl37, Tceanc2, Lrrc42, Ift25, Gm12850, Yipf1, Magoh, 4930407G08Rik, Scp2, Zyg11b, Coa7,
Gpx7, Tut4, Zfyve9, Txndc12, Btf3l4, 8030443G20Rik, Nrdc, Osbpl9, Eps15, Ttc39a, Ttc39aos1, Cmpk1, Mknk1, Faah, Nsun4, Rad54l, ENSMUSG00000028700, ENSMUSG00000028698, ENSMUSG00000082592, Mast2, Ipp, Tmem69, Nasp, Ccdc163, Mmachc,
Mutyh, Toe1, Urod, Hectd3, ENSMUSG00000086890, Eif2b3, ENSMUSG00000070834, ENSMUSG00000095676, ENSMUSG00000094405, Tmem53, Armh1, Rnf220, Dph2, Artn, 9530034E10Rik, St3gal3, Kdm4a, Med8, Szt2, Elovl1, Cdc20, Slc2a1, Svbp, P3h1, AU022252,
Ppcs, Zmynd12, Foxj3, Ctps1, Rims3, Zfp69, Zmpste24, Ppt1, Ppie, Macf1, ENSMUSG00000087307, Ndufs5, Rhbdl2, 4933427I04Rik, ENSMUSG00000086275, Rragc, Gm12905, Inpp5b, Mtf1, Yrdc, 1110065P20Rik, Oscp1, Lsm10, Thrap3, Gm25323,
Adprs, Clspn, Psmb2, AU040320, Ncdn, Zmym4, Sfpq, Zmym6, Tmem35b, Gjb4, Zscan20, Phc2, Zfp362, Azin2, Ak2, Rnf19b, Sync, Zbtb8a, Bsdc1, Iqcc, Ccdc28b, Txlna, Kpna6, Tmem39b, Ptp4a2,
Col16a1, ENSMUSG00000085517, Srsf4, Ythdf2, Gmeb1, ENSMUSG00000077323, Gm28872, Rab42, Snora44, Snora16a, Snhg12, ENSMUSG00000105911, Sesn2, Atp5if1, Dnajc8, Rpa2, Ppp1r8, Stx12, Fam76a, ENSMUSG00000087911, Ahdc1, Wasf2, Tmem222, Tent5b, ENSMUSG00000086850,
Gpatch3, Arid1a, Hmgn2, Dhdds, Cep85, Fam110d, Mtfr1l, Selenon, Ldlrap1, Syf2, Runx3, ENSMUSG00000086884, Srrm1, Rcan3, Nipal3, Srsf10, Fuca1, Hmgcl, Eloa, Id3, Hnrnpr, ENSMUSG00000089199, Cdc42, Ece1, Hp1bp3,
ENSMUSG00000078519, Pla2g2c, Ubxn10, Gm16287, Akr7a5, Slc66a1, ENSMUSG00000087943, ENSMUSG00000092909, ENSMUSG00000083404, Mrto4, Emc1, Ubr4, Aldh4a1, Mir7020, Arhgef10l, Rcc2, Gm13031, Epha2, ENSMUSG00000093180, Hspb7, Spen, Fblim1, Tmem82, Ddi2, Casp9,
Prdm2, Vps13d, Tnfrsf1b, Gm13223, Zfp933, Miip, Fv1, Mthfr, Mad2l2, Fbxo6, Mtor, Exosc10, Tardbp, Dffa, Kif1b, Ube4b, Lzic, Nmnat1, Mir5616, Slc25a33, H6pd, Gm13067, Gm13091, Errfi1, 1700045H11Rik

Transcription factor: Dlx5 (distal-less homeobox 5)
